Relations of Homo sapiens HM13 in curated interaction databases, through Pathway Commons

HM13 interacts with ABCE1 (BioGRID) [PMID 25659154]; ABHD16A (BIND/IntAct/BioGRID/HPRD) [PMID 14667819]; ADGRG1 (BioGRID) [PMID 33961781]; AGPAT5 (BioGRID) [PMID 33961781]; AKAP1 (BioGRID) [PMID 34079125]; ATP2A1 (BioGRID) [PMID 34079125]; ATP2B1 (BioGRID) [PMID 26344197]; ATP2B3 (BioGRID) [PMID 26344197]; ATP2B4 (BioGRID) [PMID 26344197]; B3GAT1 (BioGRID) [PMID 34079125]; BCAP31 (BioGRID) [PMID 34079125]; BET1 (IntAct/BioGRID) [PMID 29568061]; BSG (BioGRID) [PMID 34709727]; CA9 (BioGRID) [PMID 28692057]; CALCOCO2 (BioGRID) [PMID 33545068]; CANX (BioGRID) [PMID 35271311]; CAV2 (IntAct/BioGRID) [PMID 31980649]; CCR6 (BioGRID) [PMID 33961781]; CDC73 (BioGRID) [PMID 27462432]; CFTR (IntAct) [PMID 36012204]; CKAP4 (BioGRID) [PMID 34079125]; CLEC16A (BioGRID) [PMID 36538041]; CLPTM1 (BioGRID) [PMID 33961781]; CMTM6 (BioGRID) [PMID 33961781]; COPS5 (BioGRID) [PMID 31950832].
HM13 interacts with COX8A (BioGRID) [PMID 34079125]; CTBP1 (IntAct) [PMID 31041561]; DDX39B (BioGRID) [PMID 32989256]; DERL1 (IntAct/BioGRID) [PMID 25239945, 34079125]; DNAJC1 (BioGRID) [PMID 33957083]; DNAJC25 (BioGRID) [PMID 33957083]; ELK1 (IntAct/BioGRID) [PMID 31980649]; ELOVL5 (BioGRID) [PMID 34079125]; EMC1 (BioGRID) [PMID 27342126]; EMD (BioGRID) [PMID 34079125]; ERGIC1 (BioGRID) [PMID 34079125]; FAM20C (BioGRID) [PMID 32149426]; FLOT1 (BioGRID) [PMID 22939629]; GHITM (BioGRID) [PMID 33961781]; GJD3 (BioGRID) [PMID 34079125]; HDAC2 (BioGRID) [PMID 30737378]; HERC2 (BioGRID) [PMID 25476789]; HNRNPL (BioGRID) [PMID 28611215]; HRAS (IntAct/BioGRID) [PMID 30194290]; HSCB (IntAct/BioGRID) [PMID 28380382]; HSD17B11 (BioGRID) [PMID 34079125]; HSD3B7 (BioGRID) [PMID 34079125]; KRAS (IntAct/BioGRID) [PMID 30194290]; LGALS9 (BioGRID) [PMID 31995728]; LMAN1 (BioGRID) [PMID 34079125].
HM13 interacts with LMAN2L (BioGRID) [PMID 33961781]; LMBR1L (BioGRID) [PMID 31073040]; LMNB1 (BioGRID) [PMID 34079125]; LNPK (BioGRID) [PMID 34079125]; LRRC59 (BioGRID) [PMID 34079125]; LRRK2 (IntAct) [PMID 31046837]; LZTS2 (IntAct/BioGRID) [PMID 25416956]; MAP1B (BioGRID) [PMID 35777956]; MARCHF6 (BioGRID) [PMID 29519897]; MARCKS (BioGRID) [PMID 34079125]; MBOAT7 (BioGRID) [PMID 33961781]; MGAT5 (BioGRID) [PMID 33961781]; NR3C1 (BioGRID) [PMID 31182584]; NRAS (IntAct/BioGRID) [PMID 30194290]; NTRK3 (IntAct/BioGRID) [PMID 32707033]; NUP155 (BioGRID) [PMID 34079125]; ODR4 (BioGRID) [PMID 33961781]; OTULINL (BioGRID) [PMID 31056421]; P4HB (IntAct) [PMID 19942855]; PANX1 (BioGRID) [PMID 34079125]; PDIA2 (BioGRID) [PMID 19942855]; PLD4 (BioGRID) [PMID 35007762]; PLD6 (BioGRID) [PMID 35007762]; PLEKHA4 (BioGRID) [PMID 31091453]; PRKN (BioGRID) [PMID 35256949].
HM13 interacts with PSMB2 (BioGRID) [PMID 32723828]; PTPN1 (BioGRID) [PMID 32877691]; PXMP2 (BioGRID) [PMID 34079125]; RAB35 (BioGRID) [PMID 34079125]; RAB4A (BioGRID) [PMID 34079125]; RAB5C (BioGRID) [PMID 34079125]; RAB9A (BioGRID) [PMID 34079125]; RAC2 (BioGRID) [PMID 31871319]; RAF1 (BioGRID) [PMID 36244648]; RB1CC1 (BioGRID) [PMID 34226595]; REEP5 (BioGRID) [PMID 34079125]; RHOA (BioGRID) [PMID 31871319]; RHOG (BioGRID) [PMID 31871319]; RNF139 (IntAct/BioGRID) [PMID 19720873, 25239945]; RNF31 (IntAct/BioGRID) [PMID 30561431]; RNF4 (BioGRID) [PMID 29180619]; RPN1 (BioGRID) [PMID 34079125]; RPN2 (BioGRID) [PMID 34079125]; SAMM50 (BioGRID) [PMID 33961781]; SEC61B (BioGRID) [PMID 34079125]; SEC62 (BioGRID) [PMID 34079125]; SEC63 (BioGRID) [PMID 33957083]; SLC25A46 (BioGRID) [PMID 32877691]; SPACA1 (BioGRID) [PMID 33961781]; SSR1 (BioGRID) [PMID 22939629, 34079125].
HM13 interacts with STIM1 (BioGRID) [PMID 34079125]; STING1 (IntAct/BioGRID) [PMID 21903422]; STOM (IntAct/BioGRID) [PMID 27173435]; STX7 (BioGRID) [PMID 34079125]; SYNE3 (BioGRID) [PMID 34079125]; TCTN2 (IntAct/BioGRID) [PMID 26638075]; TCTN3 (IntAct/BioGRID) [PMID 26638075]; TGOLN2 (IntAct/BioGRID) [PMID 29568061, 35696571]; TMEM17 (IntAct/BioGRID) [PMID 26638075]; TMEM266 (IntAct/BioGRID) [PMID 28514442, 33961781]; TMEM67 (IntAct/BioGRID) [PMID 26638075]; TMT1A (BioGRID) [PMID 34079125]; TP53 (BioGRID) [PMID 32807901]; TPT1 (BioGRID) [PMID 28846114]; TRAM1 (BioGRID) [PMID 19121997]; TRIM25 (BioGRID) [PMID 29117863]; TRIM67 (BioGRID) [PMID 36215168]; UBAC2 (IntAct/BioGRID) [PMID 22119785]; UFSP2 (BioGRID) [PMID 33961781]; UNC93B1 (BioGRID) [PMID 21903422]; VCP (BioGRID) [PMID 35562734]; VIRMA (BioGRID) [PMID 29507755]; VKORC1L1 (BioGRID) [PMID 33961781]; VPS33B (BioGRID) [PMID 29778605]; WDR5 (BioGRID) [PMID 33022573].
HM13 interacts with XBP1 (IntAct/BioGRID) [PMID 25239945]; ZDHHC5 (IntAct) [PMID 31402609]; ZRANB1 (BioGRID) [PMID 35944360].